mRNA_DLX3_19796622
Homo sapiens, Harmonizome dataset ESCAPE Omics Signatures of Genes and Proteins for Stem Cells

Study: PMID:19796622
Set type: PubMedID
Association: gene-PubMedID associations by PubMedID of publication reporting gene signature
Measurement: association by data aggregation

Positive association (1825):
A2M AARD ABCA4 ABCA5 ABCB1 ABCB6 ABCC5 ABCD1 ABCG4 ABCG5 ABHD14B ABHD3 ABLIM2 ABO ABR ABTB2 ABTB3 ACKR3 ACOXL ACP4 ACP7 ACSBG1 ACSS2 ACTA1 ACTL7B
ACVR1 ACVR2A ADAM10 ADAM21 ADAM23 ADAM32 ADAM9 ADAMTS16 ADAMTS17 ADAMTS18 ADAMTS19 ADAMTS3 ADAMTS4 ADAMTS7 ADAMTS8 ADAMTS9 ADAMTSL5 ADCY5 ADGRA3 ADGRB2 ADGRF5 ADGRG1 ADGRG2 ADGRG5 ADGRG6
ADIPOQ ADORA2B ADRA2B ADRB1 AEBP2 AFAP1L1 AFMID AGER AGRP AGTRAP AGXT AHNAK AHSG AIFM2 AIRN AK5 AKAP6 AKR1C3 ALDH16A1 ALDH1A1 ALDH1A2 ALDH1A3 ALDH1B1 ALDH1L1 ALDH3B1
ALOXE3 ALX3 AMFR AMIGO3 AMN AMOT AMPD3 ANG ANKRD2 ANKRD24 ANKRD33B ANKRD35 ANKRD42 ANKRD63 ANKRD66 ANKRD9 ANO1 ANO2 ANO5 ANXA3 ANXA5 ANXA7 AOC3 APBA3 APCDD1
APOB APOBR APOC2 APOL2 APOLD1 AQP5 AQP7 AREG ARF4 ARHGAP18 ARHGAP29 ARHGEF26 ARHGEF6 ARHGEF9 ARID3A ARL6IP5 ARL6IP6 ARMC2 ARRB1 ARSB ASB16 ASB7 ASCL2 ASGR1 ASGR2
ASIC2 ASPA ASS1 ASXL3 ATF3 ATG16L2 ATG4C ATOH8 ATP2B3 ATP2C2 ATP6V1C2 ATP8A1 ATRX ATXN1 AVPI1 AVPR1A B3GALNT1 B3GNT2 B3GNT9 B4GALNT4 B4GALT5 BAALC BACE2 BAIAP2L2 BAIAP3
BAMBI BARX1 BARX2 BATF2 BATF3 BBS2 BCL11B BCL2L1 BCL2L14 BCL2L15 BCL6 BCLAF3 BCORL1 BDKRB2 BEX1 BGLAP BGN BHLHA9 BHLHE22 BHLHE41 BHMT2 BLK BLOC1S3 BLVRB BMAL1
BMP1 BMP2K BMP6 BMP7 BMP8A BMP8B BMPER BNC1 BNIP5 BOC BRINP2 BRWD1 BTBD3 BTN1A1 BTRC C10orf53 C11orf87 C15orf62 C16orf86 C17orf58 C1orf115 C1orf21 C1QL2 C1QTNF12 C1QTNF2
C1QTNF6 C1R C1RL C1S C2CD2L C2CD4B C2CD4C C2CD4D C2CD5 C3orf52 C3orf70 C3orf80 C8A C9orf50 CA2 CA5A CA6 CABLES1 CABP1 CACNA1A CACNA1C CACNA1G CACNA2D3 CACNG4 CADM1
CAGE1 CALCA CALCB CALCOCO2 CALCR CALM3 CALY CAMK1 CAMK1D CAMK2A CAMK2N2 CAP1 CAPG CAPN12 CAPN3 CAPN6 CARD11 CARD9 CARMIL1 CASKIN1 CASZ1 CATSPERZ CAVIN3 CBFA2T3 CBLN1
CBR3 CBS CCDC169 CCDC177 CCDC184 CCDC38 CCDC68 CCDC82 CCDC88B CCKBR CCL20 CCL25 CCND3 CCPG1 CD109 CD163L1 CD2 CD248 CD59 CD63 CD79B CD82 CD8B CD9 CDC42EP3
CDC42EP5 CDCA3 CDH15 CDH17 CDH20 CDH3 CDH6 CDHR4 CDHR5 CDIPT CDK14 CDKN2A CDX2 CDYL2 CEACAM5 CEBPA CEBPB CEBPE CELF3 CELF4 CELF6 CEND1 CENPF CERK CFAP126
CFAP20DC CFAP299 CFAP45 CFAP57 CFAP90 CFH CGA CGAS CGNL1 CHCT1 CHGA CHI3L1 CHN2 CHPT1 CHRNA1 CHRNA5 CHRNG CHST11 CHST12 CHST2 CHST8 CHSY3 CHTF8 CIB2 CIDEC
CIMIP2B CITED1 CITED4 CLCN5 CLDN10 CLDN23 CLEC2L CLGN CLIC1 CLIC3 CLIC5 CLTC CLXN CMBL CMKLR1 CMPK2 CMTM3 CMTM8 CNDP2 CNIH3 CNKSR2 CNNM1 CNRIP1 CNST CNTN1
COBLL1 COL13A1 COL16A1 COL17A1 COL27A1 COL5A3 COL9A2 COLEC12 COMMD7 COX8C CPA2 CPB2 CPD CPE CPEB2 CPEB4 CPLX2 CPN1 CPNE6 CPNE7 CPQ CPVL CRABP1 CRISPLD2 CRPPA
CRYAA CRYBA4 CRYGN CRYM CSMD2 CSRP2 CST11 CST9 CSTA CTDSPL CTNNA1 CTNNAL1 CTNNBIP1 CTSH CTTNBP2 CUX2 CXCL14 CXCL16 CXCL5 CXCR4 CYGB CYP26A1 CYP2F1 CYP2R1 CYP3A5
DAAM1 DAB2 DACT1 DAGLB DAPK2 DAPL1 DCAF5 DCBLD1 DCLK3 DCT DDAH2 DDHD1 DENND3 DESI1 DGKK DHFR DHRS2 DIO3 DIO3OS DIP2A DKKL1 DLEU2 DLGAP3 DLK1 DLX1
DLX2 DLX3 DLX4 DLX5 DLX6 DMRT2 DMRT3 DMRTA2 DMRTB1 DMTN DNAH10 DNAH11 DNAH2 DNAJA4 DNAJC21 DNAJC22 DNASE1 DNER DOC2A DOCK10 DOK5 DOK7 DRAM1 DRC1 DRD1
DRD5 DSC2 DSCAM DSG2 DSPP DTD2 DUSP16 DUSP8 DUSP9 DYNC1I1 DYNLT5 DYRK4 E2F6 E2F8 EBP ECEL1 ECSCR EDN1 EDNRA EEFSEC EEIG2 EFEMP1 EFHB EGFL6 EHBP1
EHF EIF2AK3 EIF4E3 ELAPOR2 ELAVL1 ELF3 ELF5 ELFN1 ELL3 ELN ELOA ELOVL7 EMILIN1 EML2 EMP1 EMP2 EMX1 EMX2 EN1 ENDOD1 ENDOU ENO4 ENTPD3 ENTREP2 EPB41L3
EPB41L4B EPHA7 EPHB1 EPHB2 EPOP EPS8L2 ERF ERG ESPN ESR1 ESRRB ESX1 ETS2 EVA1A EVX1 EXOC3L1 EXOC3L4 EXOSC9 EYA2 F2RL1 FABP12 FABP3 FADS6 FAM107B FAM110C
FAM111A FAM114A1 FAM131C FAM135B FAM13C FAM162B FAM168A FAM169BP FAM181A FAM234A FAM3D FAM81A FAM89A FANCD2OS FANCM FASLG FAT3 FBN2 FBXL21P FBXL8 FBXO2 FBXO27 FCGR2A FCGRT FES
FETUB FEZF2 FFAR2 FFAR4 FGD6 FGF17 FGFR4 FHIP1A FHIT FHL1 FHL2 FHOD1 FIG4 FITM1 FLRT1 FLRT3 FLT1 FLVCR2 FNBP1L FNDC3B FNDC5 FOSL2 FOXA2 FOXB2 FOXC1
FOXC2 FOXD1 FOXF2 FOXG1 FOXL2 FRAT1 FRAT2 FRMPD1 FSIP1 FSTL3 FXYD2 FXYD6 FYN FYTTD1 FZD1 G0S2 GAA GABRA1 GABRD GABRR3 GAD1 GADD45B GAL3ST4 GALNT12 GALNT14
GALNT16 GALNTL5 GAMT GAP43 GAS2L3 GAS7 GAST GATA4 GCGR GCHFR GCM2 GCNT1 GCNT3 GDF10 GDF9 GDPD3 GFI1B GFRA1 GGT1 GGTA1P GIPC2 GJA4 GJB2 GJB3 GJB4
GJB5 GJC2 GJD3 GK5 GLA GLB1L2 GLCCI1 GLIPR2 GLIS2 GLIS3 GLRB GLRX GLTPD2 GLUD1 GM2A GMDS GMNN GNA14 GNAO1 GNG8 GNRH1 GOLGA8A GOLM1 GPAT3 GPC2
GPC3 GPR156 GPR162 GPR20 GPR37L1 GPR83 GPRC5A GPRC5C GPSM2 GPX2 GPX7 GREB1 GRIA3 GRID2 GRID2IP GRIK3 GRIK4 GRIN3B GRIP2 GRK3 GRTP1 GSC GSN GSR GSS
GSTA1 GSTA3 GSTM1 GSTM2 GSTM3 GSX1 GSX2 GTF2IRD1 GUCA2A GULP1 GXYLT2 HAND2 HAPLN3 HAUS6 HBE1 HBEGF HBQ1 HDAC8 HECA HERC4 HES1 HESX1 HGD HHAT HHIP
HIC1 HID1 HIP1 HIP1R HIVEP1 HK3 HKDC1 HLA-DQB1 HLX HMCES HMGB3 HMGN3 HMGN5 HMX1 HMX2 HMX3 HNRNPUL2 HOXA10 HOXA11-AS HOXA13 HOXA7 HOXA9 HOXC10 HOXD8 HPCAL4
HPGD HR HS3ST1 HS3ST3B1 HS6ST1 HSD17B12 HSD17B7 HSH2D HSPA12A HSPA1B HSPB2 HSPB3 HSPBAP1 HTR1F HTR5BP HTRA1 HTRA4 HYDIN ICAM4 IDI2 IDO1 IDO2 IDS IFNB1 IFT70A
IGF1 IGF2-AS IGF2BP2 IGFBP1 IGFBP3 IGFBP5 IGFBPL1 IGIP IGSF5 IKBKE IL10RA IL10RB IL17B IL24 ILDR2 INAFM1 INHBB INPP4A INPP5J INS INSC INSIG1 INSYN1 IRGM IRS1
IRS2 IRX1 IRX2 ISL2 ISOC2 ITGA11 ITGA7 ITGAV ITGB1BP2 ITGB4 ITLN1 ITPR1 JADE3 JAK2 JAM2 JAM3 JHY JPH2 JUN KALRN KANK4 KCNAB2 KCNAB3 KCNC4 KCNE2
KCNG3 KCNJ11 KCNJ12 KCNJ4 KCNN2 KCNN4 KCNQ1 KCNQ4 KCNT1 KCP KCTD1 KCTD15 KCTD16 KCTD18 KCTD19 KCTD7 KDELR1 KDELR3 KDR KHDC3L KHDRBS1 KHSRP KIAA0040 KIAA1549L KIF17
KIF26B KIF28P KIRREL1 KIRREL3 KIT KL KLF14 KLF4 KLF5 KLF8 KLHL2 KLHL29 KLHL35 KLHL40 KLK10 KLK12 KLK13 KLK15 KLRB1 KPNA7 KRT16 KRT17 KRT18 KRT19 KRT23
KRT25 KRT27 KRT28 KRT6A KRT7 KRT71 KRT8 KY KYNU LAG3 LAMA1 LAMA4 LAMC2 LAPTM4B LCK LCLAT1 LCT LDAF1 LDHB LDLRAD2 LEFTY1 LEFTY2 LEMD1 LGALS1 LGALS3
LGALS4 LGI1 LGI2 LGI3 LGMN LHFPL1 LHX2 LHX9 LIMCH1 LIMK1 LINGO1 LIPG LIX1 LIX1L LMAN1L LMO1 LMO2 LMO4 LNX1 LOC100132146 LONRF3 LOXHD1 LOXL4 LPAR1 LPAR3
LRFN2 LRIG3 LRP12 LRP4 LRP5 LRP8 LRPAP1 LRRC15 LRRC56 LRRC75B LRRC8C LRRC8E LRRC9 LRRK1 LRRN3 LRRN4CL LSMEM1 LTA LTC4S LURAP1 LURAP1L LY6E LY6G6D LY6G6E LY6K
LYN LYPD1 LYPD3 LYPD6B MACROH2A2 MADCAM1 MAEL MAF MAGEE1 MAGEE2 MAGEF1 MAGEH1 MALL MAMDC2 MAN1C1 MANSC1 MAP2 MAP2K6 MAP6 MATN2 MATN3 MB21D2 MBP MCU MCUB
MDFIC MDGA1 ME1 MED13L MERTK MESD MESP1 MEST MFGE8 MFHAS1 MFRP MFSD2A MFSD6 MGARP MGAT5B MGST3 MICAL2 MID2 MIMS2 MINAR1 MIOX MIP MISP MLANA MME
MMP15 MMP17 MMP9 MMRN2 MNX1 MOB3C MORC4 MPP4 MPPE1 MPPED1 MPPED2 MPST MPV17L MPZL1 MRAS MREG MRGPRF MSC MSH6 MSL2 MST1R MSX1 MSX2 MT4 MTFP1
MTNR1B MUC16 MUC4 MVB12B MVP MYB MYBL2 MYBPC3 MYBPH MYL10 MYL11 MYL2 MYL4 MYL6B MYLIP MYO18A MYO1B MYO1G MYO1H MYOF MYOT MYOZ3 MYPN MYRIP NCAM1
NCCRP1 NCF2 NCKAP1L NCMAP NCS1 NDP NDRG3 NEAT1 NECAB3 NECTIN4 NEDD4L NEXMIF NEXN NF2 NFATC1 NFE2L2 NFE2L3 NFKBIA NFKBIZ NGFR NHERF2 NHERF4 NIBAN1 NIM1K NIPAL3
NIPSNAP3A NKD1 NKPD1 NKX1-1 NKX2-4 NLGN2 NLRC3 NLRC4 NLRP5 NLRX1 NME2 NMNAT3 NOD2 NOL3 NOL4 NOL4L NOS1AP NOS3 NOTCH4 NOVA2 NPAS1 NPM2 NPM3 NPPA NPPB
NPPC NPTX1 NPW NPY NQO1 NR6A1 NRG1 NRG2 NRIP1 NRK NRN1L NRP2 NRXN3 NSF NT5C1A NT5E NTM NTRK1 NUAK1 NUDT4 NUP62CL NUPR1 NXPE3 NXPE4 NXPH1
NXPH3 OAS2 OAT OBSL1 OCM OCRL OGFRL1 OLIG1 OPCML OPLAH OPN3 OPN4 OR13G1 OR1M1 OR4D6 OR6B3 OR8D1 OSBPL3 OSBPL8 OSTM1 OTOP2 OTUB2 OTX2-AS1 OXCT1 P2RX5
P4HTM PABPN1L PADI1 PADI3 PADI4 PANX1 PARM1 PARP3 PARP4 PARP8 PAWR PAX8 PBX2 PCDH12 PCDH15 PCDH19 PCDH8 PCDHA2 PCDHAC2 PCOLCE2 PCP4 PCP4L1 PDC PDE10A PDE1A
PDE4D PDE9A PDGFA PDGFRA PDHX PDXK PECAM1 PEG10 PELI2 PELI3 PEPD PEX13 PFKFB4 PGA5 PGBD5 PGLYRP1 PGLYRP2 PGM2 PGM5 PHACTR1 PHACTR2 PHAF1 PHEX PHF19 PHLDA1
PHLDB1 PHYH PIBF1 PIGT PIK3CB PIP5KL1 PITX1 PITX2 PIWIL1 PKD2 PKD2L1 PKD2L2 PKMYT1 PKNOX1 PKP1 PKP3 PLA2G12B PLA2G4C PLA2G7 PLA2R1 PLAC1 PLAGL1 PLAUR PLB1 PLBD1
PLCB3 PLCL2 PLCXD3 PLEK2 PLEKHA2 PLEKHF2 PLEKHG3 PLEKHG4 PLEKHG5 PLEKHS1 PLET1 PLIN2 PLPP3 PLPPR4 PLSCR1 PLSCR2 PLXDC1 PLXNA2 PLXND1 PMAIP1 PMFBP1 PMP22 PMVK PNCK PNMA1
PNMA8A PNMA8B PNOC PODN POF1B POGK POLE4 POPDC1 POPDC3 POU2F3 POU4F3 POU6F1 POU6F2 PPARA PPM1E PPP1R16B PPP1R1B PPP1R36 PPP1R9A PPP2R2B PPP2R2C PPP2R5A PRDM13 PRDM16 PRDM6
PRDM8 PRKCG PRKCH PRKCQ PRKD1 PRNP PROK1 PROSER2 PRPF19 PRPH PRR13 PRR15 PRRG2 PRRT4 PRSS23 PRSS35 PRTN3 PSAP PSD3 PSD4 PSMA1 PSMD5 PTAFR PTBP3 PTGER2
PTGIR PTGR1 PTGR3 PTGS1 PTGS2 PTP4A2 PTPN13 PTPN20 PTPRB PTPRM PTPRZ1 PTX3 PURA PUS10 PVALB PVR PXDN PXN PXYLP1 PYCR2 PYGO1 PYROXD2 PYY QKI QPCT
QRFPR RAB12 RAB17 RAB27A RAB37 RAB3A RAB44 RAB5C RAB6B RAB9B RAD54L2 RAI1 RALY RAMP1 RAP1GAP2 RAPGEF2 RAPGEF3 RAPH1 RASA2 RASA4 RASD1 RASGEF1B RASGEF1C RASGRP2 RASL10A
RASL11A RASL11B RBM20 RBMX RBPJ RCAN2 RCN1 RCSD1 RDH11 REC114 REEP5 REL RELB RELL1 RFLNB RFX8 RGMA RGS14 RGS5 RGS8 RHOF RHOU RILP RILPL2 RIMS1
RIN1 RIN3 RIPOR1 RIPPLY3 RLBP1 RMDN2 RNASE12 RND1 RNF111 RNF135 RNF152 RNF182 RNF24 RNF39 ROBO3 ROCK2 ROM1 ROPN1 ROPN1L ROR1 ROR2 RPIA RPP25 RPRML RRM2
RSPH9 RSPO2 RTKN2 RTL5 RTL8B RTN4RL1 RUNDC3A RUNDC3B RUNX1 RUNX3 RXRA S100A10 S100A11 S100A13 S100A16 S100A6 S100A7A S100G SACK1E SAMD5 SAMD9L SAPCD1 SASH3 SATB2 SCAMP1
SCARA3 SCCPDH SCD5 SCML4 SCN1B SCN5A SCRN1 SCT SDC4 SEC14L1 SELENOM SEMA3E SEMA4F SEPHS1 SERP2 SERPINB6 SERPINB8 SERPING1 SEZ6 SFMBT2 SFRP1 SGCE SGCG SGMS2 SGO2
SGPP1 SGPP2 SH2D3C SH2D4A SH2D4B SH2D6 SH3D19 SH3RF1 SH3RF2 SH3TC1 SH3TC2 SHE SHISA2 SHOX2 SHROOM1 SHTN1 SIAH2 SIDT2 SIGLEC5 SIK1 SIK2 SIMC1 SIPA1L2 SIX1 SIX5
SKAP1 SLAIN2 SLC10A4 SLC12A7 SLC16A5 SLC16A9 SLC17A9 SLC18A3 SLC24A1 SLC25A14 SLC25A18 SLC25A2 SLC25A20 SLC25A35 SLC25A4 SLC25A41 SLC25A53 SLC26A2 SLC26A4 SLC27A5 SLC28A3 SLC29A1 SLC2A3 SLC2A6 SLC30A10
SLC30A2 SLC30A3 SLC32A1 SLC34A3 SLC35D3 SLC35F3 SLC35G2 SLC36A2 SLC37A1 SLC38A5 SLC39A12 SLC39A6 SLC41A2 SLC44A1 SLC44A4 SLC45A2 SLC45A3 SLC4A1 SLC4A8 SLC51A SLC52A3 SLC5A1 SLC5A6 SLC60A2 SLC66A2
SLC6A11 SLC6A12 SLC6A6 SLC7A1 SLC7A5 SLC7A9 SLC8A1 SLC9B2 SLCO1A2 SLCO2A1 SLCO3A1 SMAD6 SMAD7 SMAP2 SMARCA2 SMARCAL1 SMCHD1 SMG6 SMIM3 SMOC1 SMOC2 SMPD1 SMPDL3A SMS SMYD3
SNAI1 SNCAIP SNCG SNX10 SNX25 SNX30 SNX32 SNX7 SOBP SOD2 SOHLH2 SORBS1 SORBS2 SORL1 SOX21 SOX5 SOX6 SOX7 SOX9 SP7 SPACA7 SPATA45 SPECC1 SPEM1 SPHK1
SPINK2 SPMAP1 SPMIP9 SPOCK2 SPOCK3 SPP1 SPRY1 SPSB2 SPTLC2 SRC SRXN1 SSH1 SSMEM1 ST3GAL4 ST6GAL1 ST6GALNAC2 ST8SIA1 ST8SIA5 ST8SIA6 STAC2 STARD13 STARD8 STK32A STK32C STK33
STMN4 STOM STPG1 STRIP2 STX11 STXBP5L STXBP6 STYK1 SUSD4 SUSD6 SVIP SVOPL SYCN SYCP3 SYNC SYNE2 SYNGR3 SYNPO2L SYNPR SYT1 SYT16 TAAR2 TACC1 TACR2 TADA1
TAF7L TAFA1 TAFA4 TAFA5 TAGLN2 TAMALIN TATDN2 TBC1D10B TBC1D13 TBC1D21 TBX1 TBX18 TBX21 TBX3 TCEAL1 TCEAL3 TCEAL5 TCEAL6 TCF7L2 TCIM TDRD7 TDRP TECTA TEKT2 TENT5B
TESC TEX13B TEX264 TF TFAP2A TFAP2B TFAP2C TFCP2L1 TFPI TFRC TGFB1 TGFBR3 TGM1 TH THEM4 THRB THRSP THY1 TIFA TIGAR TIMP3 TIPE2 TK1 TKTL2 TLCD2
TLCD5 TLE5 TLE6 TLN2 TLNRD1 TLR5 TM2D2 TM4SF5 TM7SF2 TMBIM1 TMEM108 TMEM116 TMEM117 TMEM132E TMEM144 TMEM14A TMEM178A TMEM179 TMEM200A TMEM217 TMEM243 TMEM25 TMEM253 TMEM273 TMEM35A
TMEM37 TMEM44 TMEM45B TMEM51 TMEM62 TMEM64 TMEM92 TMOD4 TMPRSS11BNL TMPRSS11D TMSB10 TMT1B TMTC2 TNFRSF19 TNFRSF21 TNFRSF25 TNFSF13B TNFSF18 TNK2 TNNC1 TNS4 TOMM40L TP53INP2 TPBG TPBGL
TPH2 TPM3 TPM4 TPPP3 TRABD2B TRADD TRAF1 TRAF5 TRANK1 TRARG1 TRIM15 TRIM25 TRIM29 TRIM43 TRIM43B TRIM50 TRIM54 TRIML2 TRNP1 TRPC6 TRPM1 TRPM6 TRPV4 TSC22D1 TSC22D3
TSHZ1 TSPAN1 TSPAN18 TSPAN32 TTC12 TTC9 TTC9B TTLL7 TTYH2 TUBB2A TUBB2B TUBB3 TUBG2 UBA2 UBASH3B UBE2DNL UBE2L6 UBE2QL1 UBE2U UCMA UCP2 UCP3 UGDH UGT2B28 UHMK1
ULBP1 UNC13D USP13 USP17L5 USP26 USP27X USP6NL UTS2 VAV1 VAV3 VAX1 VAX2 VDAC1 VDR VEGFA VIM VIT VLDLR VNN1 VPREB1 VSIG2 VSTM2B VSTM2L VSTM5 VTI1A
VWDE WDPCP WDR1 WDR45 WFDC2 WFIKKN2 WIPI1 WLS WNT10A WNT10B WNT16 WNT3A WNT5B WNT6 WNT7A WNT7B XKR6 XPNPEP2 YPEL5 ZBTB10 ZBTB4 ZBTB44 ZBTB45 ZBTB7B ZC3H12A
ZC3HAV1 ZC3HAV1L ZCCHC18 ZCCHC2 ZDHHC1 ZDHHC14 ZDHHC19 ZDHHC9 ZEB1 ZFAND5 ZFP42 ZMIZ1 ZMYND10 ZMYND15 ZNF202 ZNF334 ZNF48 ZNF503 ZNF516 ZNF518B ZNF707 ZNF780A ZNRF4 ZP2 ZP3

Negative association (311):
AADAC, AADAT, AASS, ABCB11, ABCB5, ABCC4, ABCD4, ABCG1, ABHD2, ABI3, ABI3BP, ABL2, ACKR4, ACOT1, ACOT2, ACSL5, ACTN3, ADAM29, ADAMTS14, ADGRB3, ADGRE5, ADGRL1, ADGRL3, ADH4, ADH7,
ADHFE1, ADRB3, AFF3, AGO1, AHR, AIM2, AK7, AKAP14, AKAP19, AKAP8L, ALDH6A1, ALDH7A1, ALDH8A1, ALOX15, ALOX5, ALPK3, ANGPT2, ANK2, ANKRD6, ANXA10, ANXA9, AOAH, AP1M2, AP1S3, APBB1IP,
APLN, APLP1, APOBEC1, APOBEC3B, AQP9, ARC, ARFGEF3, ARHGAP22, ARHGEF2, ARHGEF3, ARID2, ARID4B, ARL4A, ARMCX1, ARMCX3, ARMCX6, ARMH3, ARPP21, ARRDC1, ARRDC3, ASB4, ATOH7, ATP10A, ATP12A, ATP13A4,
ATP1A4, ATP6V0A4, AZIN2, B3GNT3, B4GALNT3, BAG6, BASP1, BBC3, BBX, BCHE, BCL11A, BCL7A, BCL9, BIK, BLNK, BMAL2, BMF, BMPR1B, BNC2, BNIP3, BNIPL, BRME1, BRSK2, BST1, BTG2,
BTLA, BTNL9, C11orf65, C14orf93, C19orf81, C1orf210, C1orf54, C1QTNF9, C22orf15, C2orf72, C2orf80, C5orf34, C8orf34, CA3, CABP4, CABS1, CACNA2D1, CACNB2, CALCRL, CALML3, CALML5, CAPN2, CAPN5, CASP1, CASP3,
CASP4, CASQ1, CASQ2, CAV1, CAV2, CBLN2, CBX2, CCDC136, CCDC148, CCDC15, CCDC186, CCDC28A, CCER2, CCN2, CD207, CD80, CD86, CDC42EP1, CDC42SE1, CDCP1, CDH10, CDH19, CDH9, CDKL1, CDKL4,
CDS1, CDYL, CEACAM18, CEBPD, CELSR3, CES1, CFAP276, CFAP300, CFAP410, CFAP43, CFAP77, CFC1, CFTR, CHADL, CHD7, CHD9, CHKA, CHRD, CHRM3, CHRNB2, CHST10, CLCA3P, CLCN3, CLDN1, CLDN6,
CLDN9, CLEC2D, CLHC1, CLIP4, CLMB, CLPS, CLTB, CNGA3, CNKSR3, CNN1, CNTFR, CNTN5, CNTN6, COBL, COCH, COL5A2, COPS3, CPB1, CPLANE1, CPLX1, CPLX4, CPNE9, CPZ, CRCT1, CREB1,
CREBRF, CREG2, CRHR2, CRIP3, CRISPLD1, CRLF1, CRMP1, CRYBA1, CTSF, CTSW, CTXN3, CUBN, CXCL1, CXCL12, CXCL17, CYB5R2, CYLC1, CYP11A1, CYP39A1, CYP3A7, CYP4A22, CYP4X1, CYSLTR1, CYYR1, DAB1,
DAPP1, DCN, DCUN1D1, DDC, DDIAS, DDR1, DEFA5, DERL3, DGKA, DGLUCY, DHDH, DIAPH1, DIDO1, DLEU7, DLGAP1, DLL1, DLL4, DMD, DMRTA1, DNAH17, DNAH7, DNAH8, DNAI7, DNAJB5, DNAJC6,
DNHD1, DNMT3A, DPYS, DSC1, DTNA, DTX3L, DUSP2, DUSP5, EBF1, ECHDC1, EDA2R, EDN2, EEF2K, EFCAB10, EFNB2, EFS, EGR1, EGR2, EGR4, EI24, EIF1AX, ELAVL3, EN2, ENAH, ENHO,
ENPP3, ENTPD5, EPAS1, EPB41L4A, EPB41L5, EPHA1, EPHX2, EPO, EPPK1, EPS8, EREG, ESRRG, ETNK2, ETV6, EXT1, EZH1, F10, F2R, F8, FABP7, FAM169A, FAM50B, FANK1, FBLN1, FBP1,
GOLM2, HDHD5, INAVA, MEIOC, MIDEAS, RADX, SACK1B, SLF1, SOFU1, SPMIP4, STYXL2
